NONMMUG003479
Mus musculus, miEAA, NPInter mature

microRNAs (2):
- mmu-miR-320-3p
- mmu-miR-6240
